Fenofibric acid
Homo sapiens, DSigDB

Evidence: approved drug, PubChem bioassay activity

Targets (3):
- PPARD (peroxisome proliferator activated receptor delta)
- PPARA (peroxisome proliferator activated receptor alpha): EC50 2.646 uM; EC50 4.5 uM; EC50 9.2 uM; EC50 12.0 uM
- PPARG (peroxisome proliferator activated receptor gamma)
